Organism: Homo sapiens
Source: Harmonizome dataset GO Cellular Component Annotations
Set type: cellular component
Association: gene-cellular component associations from curated gene annotations
Measurement: association by literature curation

Genes (30):
BTRC, CCNF, CUL1, FBXL15, FBXL19, FBXL2, FBXL21P, FBXL3, FBXL5, FBXL7, FBXO15, FBXO17, FBXO2, FBXO25, FBXO27, FBXO31, FBXO4, FBXO44, FBXO6, FBXO9, FBXW11, FBXW5, FBXW7, FBXW8, PRKN,
RBX1, SKP1, SKP2, TRIM21, USP47

Set: scf ubiquitin ligase complex
A ubiquitin ligase complex in which a cullin from the Cul1 subfamily and a RING domain protein form the catalytic core; substrate specificity is conferred by a Skp1 adaptor and an F-box protein. SCF complexes are involved in targeting proteins for degradation by the proteasome. The best characterized complexes are those from yeast and mammals (with core subunits named Cdc53/Cul1, Rbx1/Hrt1/Roc1). (Gene Ontology, GO_0019005)
Link: http://amigo.geneontology.org/amigo/term/GO:0019005
